# PMC2438367-1471-2407-8-168.nxml--JNK MAPK Regulated MMPs MAPK8

Organism: Homo sapiens
Source: Enrichr library Rummagene kinases
Set type: gene sets mined from supplementary tables of open-access papers
Resource: https://rummagene.com/

Genes (25):
- MAP3K1 (mitogen-activated protein kinase kinase kinase 1)
- PAK2 (p21 (RAC1) activated kinase 2)
- MMP3 (matrix metallopeptidase 3)
- ELK1 (ETS transcription factor ELK1)
- MMP10 (matrix metallopeptidase 10)
- MMP13 (matrix metallopeptidase 13)
- MMP9 (matrix metallopeptidase 9)
- MAP3K4 (mitogen-activated protein kinase kinase kinase 4)
- CD44 (CD44 molecule (IN blood group))
- SP1 (Sp1 transcription factor)
- MAP2K7 (mitogen-activated protein kinase kinase 7)
- MAP3K12 (mitogen-activated protein kinase kinase kinase 12)
- ATF2 (activating transcription factor 2)
- MAPK10 (mitogen-activated protein kinase 10)
- RAC1 (Rac family small GTPase 1)
- CDC42 (cell division cycle 42)
- MAPK9 (mitogen-activated protein kinase 9)
- HRAS (HRas proto-oncogene, GTPase)
- MAPK8 (mitogen-activated protein kinase 8)
- MMP1 (matrix metallopeptidase 1)
- JUN (Jun proto-oncogene, AP-1 transcription factor subunit)
- MMP7 (matrix metallopeptidase 7)
- PAK1 (p21 (RAC1) activated kinase 1)
- MAP2K4 (mitogen-activated protein kinase kinase 4)
- JUND (JunD proto-oncogene, AP-1 transcription factor subunit)

Study: PMC2438367
